Organism: Homo sapiens
Source: HGNC gene groups

Members (4):
SLC45A2 SLC45A4 SLC45A3 SLC45A1

Gene group: Solute carrier family 45 (SLC45)
References: PMID:23506898.
Identifier: HGNC group 2195
Parent terms: subgroup of Solute carrier families (SLC)
